Gene set: H3K9ac keratinocyte hg19
Species: Homo sapiens
Database: Enrichr library ENCODE Histone Modifications 2015
Set type: genes marked by a histone modification in a cell type, from ChIP-seq
Resource: http://genome.ucsc.edu/ENCODE/downloads.html

Genes (2000):
ZSCAN2, PRORP, LOC100506844, GSTO2, FLVCR1, LOC338651, ANKS3, INTS15, SLC22A4, TCN2, STAU2, LGALS3BP, CNNM4, ECE1, SPPL2B, RBM42, RAD1, URGCP, PLA2G15, EMD, DENND4A, BMS1P4, CPLANE2, SEC23A, SLC25A42,
SLC16A2, HYAL3, ANKRD18DP, IQUB, RRM2, POLR1D, DGCR6L, ABCF2, MICU3, KBTBD4, PROSER3, PCYOX1, ZNF565, VPS26B, EFCAB12, SLC38A6, CCDC57, ANKRD13D, ARHGEF10, TAF3, DNAJB5, FGFR3, FCSK, ATAD3A, ACAD9,
PTCH2, POP4, PPFIBP2, XRCC5, RAP2A, EXOSC7, GLYCTK, SNX21, AP4B1, PSMC3IP, PFKM, TMPPE, CELSR2, RNF20, DAPK2, GLRB, VCF1, KRT16, USP21, ZNF77, DCK, FBXL6, ZNF691, DDX11L2, RIC3,
TSPAN12, TIMM17B, CLMN, TIMM29, ZNF346, ZNHIT2, ANKRD31, DIP2A, UMODL1, H4C8, CEP250, CDH11, PEX3, GBP6, CCNL2, BANF2, FHIP1B, SUPT5H, CENPO, SLFN12, CPE, TMEM161B, SEC24A, SELENOF, FBXO3,
TDRP, SNORD66, SCO1, ERP44, SLC5A6, ARL6IP6, TWF1, DMAC2L, HSF1, FAM66B, TGIF1, MVK, CIRBP-AS1, STT3A, TMT1A, RRP8, PLLP, TASP1, LOC645513, OSBPL1A, ERC1, CCDC107, TBL3, TEAD2, FGF14-IT1,
LOC100128252, SGO1, ARID5B, PPP1R36, BTN3A3, HDAC3, TMCO4, PPP1R42, MTERF4, C9orf163, SNTA1, TOP6BL, LOC388906, HTR1D, LOC643650, KRT222, GTPBP10, LOC643037, PAN2, FBXO43, CIRSR, AQP11, SPRYD3, EPSTI1, ZNF584,
ENKD1, PARK7, ZSCAN9, NDP, BCS1L, TMCC2, PAF1, PPP1R1B, MIR4651, INAVA, TSR3, DIMT1, SNORA17B, ZNF225, OPLAH, UBR4, NFATC2, ERICH6, HASPIN, TEX22, FLT3LG, ZBTB20, HDAC5, RAB3B, INO80,
PLD2, ZNF717, ZNF697, VPS37C, DHCR7, DRC1, AMER1, KAT2B, ZNF141, SCAMP2, GTF2F1, PRKCA, HSPA4, MFAP3, LOC340037, KRT10-AS1, DDX42, CXCL1, ZNF487, AHSA1, PEMT, LOC100134368, RPP40, WASHC5, LOC100506895,
RAB27A, CENPH, RIC8B, VMP1, TBC1D22A, APAF1, ATP23, BCO1, RPP25L, TBC1D7, OSBPL7, ZNF134, GMPR2, MZT2A, CCDC110, CXCL5, PTGR2, ALG12, RASL11B, LOC285540, LOC100505933, RABEP2, TMEM243, MTARC2, CNNM2,
ITM2C, TPPP3, SLC52A2, CREG1, XRCC4, CDK19, MIR3936HG, SMIM15, SNRNP200, PTPDC1, ZSCAN30, LNP1, GSTM4, PSMA2, CEMIP, TMEM43, GMCL1, GALNT10, PHF2, ZNF75A, BLZF1, WDR75, LOC644554, UNC50, EFCAB6,
CFAP299, THSD1P1, ARFIP2, EHHADH, ZNF575, C22orf23, NBR2, NICN1, ZIK1, ZDHHC21, IKBKB, FES, GPATCH11, POLL, PER3, GLMN, TRIAP1, PIBF1, CCDC82, ZSCAN16, BIRC2, TMEM98, SMIM11, LZTR1, OR7E91P,
ARL11, CYP4V2, MIR4741, TTC13, DCTN5, GNA13, PTCD3, G6PD, PMS2P5, GRB14, MTOR, H2BC18, C17orf107, CDKN2D, MVD, MC1R, RNF207, ZDHHC12, RELL2, TMEM25, PHF11, RPS6KA3, MIR760, PARP16, MIGA2,
CABCOCO1, LINC01816, SYDE1, GPS1, IFI27L2, EML5, SLC9A6, OASL, MED7, CAMK2G, CHMP5, SNORD45A, SLC25A19, NDUFA11, MFSD1, MIR3175, PRKCQ, ZNF302, SNORD75, NEBL, MAP3K7, SETDB1, ALKBH6, ZSWIM7, RPS21,
AOX1, ZNF837, AK9, TMEM106A, USP43, PPP3CA-DT, C1R, MT1F, BORA, DCAF6, ATF6, EDEM2, ABCG2, PCNT, SYF2, TMEM18, MIR4256, ZNF514, SEPTIN7P2, MOCS1, TBC1D8B, TMEM171, RWDD2A, DTWD1, TMX2,
PCOTH, FDPSP2, CEP104, ISY1-RAB43, RSF1, GPX7, UFL1, CAVIN3, LOC400657, GBP2, DENND6B, C8orf82, R3HDM4, DNAAF11, SRCAP, RBM18, NALCN, H3C13, MAPKAPK3, LOC100009676, CEBPA, HELB, IPMK, DMXL1, INGX,
CENPBD1P, KPTN, SLC50A1, NCOA3, AFAP1L1, CMYA5, RAB2B, HES6, POLDIP3, ANKMY1, TMEM230, CEACAM1, SMPD2, MIR4469, ICOSLG, ESM1, MIR3184, AKR7A2, WDR90, HEATR5B, PDCD11, PRR7, HP1BP3, CLIP1, SENP1,
LRWD1, CDPF1, CPA6, CASP8AP2, CFAP91, SLEAR, RAPGEF3, CA9, GID8, RBM12B-AS1, MGMT, DOLK, TRIP13, ANAPC7, LOC100499227, IST1, KCNC4, FMO4, CDC25C, RUNDC3B, CNST, PPP2R5B, KIAA1586, TNFRSF14, LINC00471,
TMEM45A, PHKA2, MFSD11, TMC5, NR1H2, SUOX, DYNC1I1, AHCY, ABCB8, CHST6, UCKL1, EGLN3, TIGD6, ENTPD3-AS1, TUFT1, TSC2, APH1B, DCLRE1C, GRK3, EMC3, LOC283922, FAM168A, CUEDC1, SLAMF7, CNOT8,
ELFN2, INTS14, HOGA1, SELENOP, CWF19L1, MTRFR, LOC283143, ULK3, ORAI2, ZNF10, CGREF1, ARL3, REEP3, PSMD3, IK, ZSCAN21, RAB22A, ZNF79, RAET1G, KCNN4, RBM27, SLC66A1LP, ZNF271P, SLC38A10, ECD,
NFKBIB, AKIP1, H4C3, MTERF1, S100A16, ZDHHC3, KCNJ11, CLYBL, LOC100506233, TCEANC, MIR636, RNU11, C3, AHI1, SLC41A1, SPATA32, HIRA, ACAD10, TMEM169, DDX23, ARMC3, DTX3, EPHX2, OAS3, DHX35,
VWA8, NOP9, ARMC7, TMEM50A, COX7A2, TIGD7, KLHDC4, TAF5L, METTL27, TMCO1, CACHD1, GTF2H2C_2, DHX58, RPL39L, C17orf58, VPS4B, SUV39H1, LOC100133612, ARHGDIB, AP3B1, TAPBPL, LINC02913, IDH3G, DLX5, KBTBD3,
GOLGA2, RER1, XK, LOC100507300, ZNF142, ADAM17, AIFM3, PHTF1, SLC25A6, FUT2BP, ACTRT3, FBXL8, USP18, ATG3, BTN3A2, SUV39H2, PALB2, BOP1, TFAP2E, PILRB, ZNF451, ROCK1P1, DYNLRB2, ARID4A, TMEM140,
CMC1, TNFSF15, LOC100132273, MIR34B, SGTB, LOC283481, ADISSP, TATDN3, LENG9, UBE2D4, SMARCE1, SNAP47, RANGRF, DPY19L4, CLXN, LIPH, LOC728819, RUBCNL, RFWD3, THOC7, BEND6, LIPT1, GPX1, HYKK, EHMT1,
LOC728084, AIP, STK11IP, LOC286002, RBM7, NUDT1, LOC100288069, PLEKHG1, SIRT5, TACC3, EXOC3, SLIT2, B9D1, PTPN18, CARD8-AS1, TRAK2, SMPD1, SLC26A2, ZFAND2B, AMIGO1, PRMT7, DCAF13, EIF4E1B, ACP2, CAMTA1,
TMED2, ZNF250, COA5, ABHD14B, NQO2, CCDC61, SLC25A14, ATRIP, NEK9, PI4KA, DSEL, THADA, DROSHA, SLC68A1, ALDH3A2, COA7, TNFAIP8, LINC00479, RPS6KA5, ZNF260, FSAF1, ZFX, FREM2, RHCG, TMEM44,
C11ORF48, FHAD1, FLYWCH2, H2BC8, CA5B, THAP12, DYNLT2, CFAP69, OR10S1, HTR7P1, CHAC1, COMMD8, RWDD4, NAA60, SNPH, KRTCAP2, LOC100294362, PRPF38A, THAP10, MCRIP1, NECAP1, ARID3A, ASCC2, TWIST2, SLC30A6,
PHKG2, TUBGCP4, GAPDH, CDKL1, RPL23AP82, FZD5, CMSS1, LMNTD1, SEC24C, TMEM147, LINC02872, GLIPR1L1, P3H2, CPSF7, ATAD1, MTRF1L, ICE1, FZD1, ERCC6, RAD51AP2, SCFD1, IL6, SASS6, TMEM116, NIPAL3,
MTX1, HES7, PXT1, COA1, CEP89, ZNF615, TTLL3, CYB5D2, CISH, CCDC9, TRPC6, MOCS2, METTL1, SRSF11, NCBP1, TM9SF1, SWT1, GLT8D1, KBTBD7, RELB, MRPL47, RRP9, LOC439949, SNAI1, WIZ,
USP51, GLRX, STX8, ZNF845, ENTPD2, KRT6B, SCRN3, RFX1, SHISA5, CLGN, NMI, RASSF3, SLC31A1, LINC01546, POLR3F, GNPTG, LOC284276, ARID4B, STAG3L3, UFSP1, USP28, NAP1L3, JPH2, MIR3936, GOLM2,
WSB2, SLC29A2, ZNF300, LOC100288974, B4GALNT3, KIF14, VPS26C, COPG1, RABEPK, RAB20, RAD51AP1, NAA15, RBM10, SPAG5-AS1, C6orf52, STRADB, GATAD2A, ANKRD44, NTPCR, SAMM50, ETNK2, CSF3, TSPAN9, MRPL58, LOC219347,
PRORSD1P, INTU, ZNF670-ZNF695, TAOK1, TMEM74, RPS25, EEIG2, VSTM5, NEK11, TRMT61A, DHX57, SERGEF, SAP30, LY6K, IDH3A, SLC16A11, EEF1G, COPS4, LOC439994, KIF9, SH2B1, SLIRP-OT1, SPCS1, COPZ1, POLR1H,
DHX29, ENAH, FAM114A2, ARL2, DCTN6, GNAQ, MPZL3, C1orf174, SURF2, DPY30, LOC100288181, BAG1, LOC100505687, NLN, SLC39A1, EVI2B, PLCG2, THOC5, ATAD3B, SOSTDC1, SETD2, GLOD4, C16orf46, POLR2K, SNORA13,
H4C12, DDX12P, PARP10, MRPL50, KIF16B, ANKK1, ZNF114, UQCRC2, NUP93, CYB561, SLC33A2, ZNF501, ZBTB45, KLK6, RAB11FIP1, PTPRD, RAD54L, CEP135, C5orf46, AP2A1, MBNL1-AS1, CRELD2, ULBP2, TOB2P1, EFCAB7,
CFAP68, APBB1, KNOP1, MLLT3, PRSS35, OLFML2A, MIR4634, RAB1B, PTCD2, RHOBTB1, SLC43A2, ZNF879, ITFG1, DPH5, DIAPH3, ACVR1C, DCLK2, NADSYN1, SYTL4, LINC01530, MTMR11, SUCLA2, CREBL2, RPS13, POLR2J,
TAPT1, NXT1, ZNF420, PRDM10-DT, TRPS1, LOC400752, REEP6, NFKBIZ, PHAF1, SNRPE, AIDA, TAF7, CIPC, BUB1, GLT8D2, TMEM203, SLC25A11, BRCA1, AUP1, COL22A1, CCDC169-SOHLH2, CDK11B, LYRM4, FRMD4B, QTRT2,
ZNF470, COA6, TTC39C, MLF1, RGS10, VTRNA2-1, LOC100506874, BTD, KLHDC8B, EXOC8, STK36, SFT2D1, KRABD4, RNF121, HIGD2B, CCT7, LOC91450, TECPR1, NDOR1, ASTE1, ZNG1C, KRT80, WDR62, EMC4, JMJD6,
HSPA6, ZNF23, ERP29, TTK, UFM1, TMEM9B, ANAPC1, RDH13, ZNF623, ZNF213, TP53BP1, TAPT1-AS1, GLMP, SUPT7L, B9D2, EIF4ENIF1, PTGER2, SLC52A3, LIMA1, LNPEP, DPM2, TEX9, FAM149B1, RNF181, POLG,
B4GALT6, LOC100128640, TMEM129, FIG4, POP5, SPSB3, SMIM43, CPNE8, AQP10, ZBTB47, GGTA1P, CFAP263, MBTD1, IDH3B, OPHN1, ST8SIA4, TTC3, TMEM107, TMX2-CTNND1, LRRC14, JUNB, CFAP73, NDUFV3, IL1RAPL2, LOC100132891,
EML1, RAP1GDS1, LOC643542, PRSS12, IFT22, CFAP144, H2AC14, USP49, RPIA, CNP, MTF1, GORAB, WDPCP, CNOT9, PRSS22, PF4, ZNF613, TYK2, MPHOSPH10, HECTD2, EPB41L4B, PGCKA1, TWSG1, PPP1R3C, CIMAP3,
TTC23L, METTL23, VDAC2, ZNF785, ATP12A, NDUFAF1, LINC00954, TEX264, LOC100132774, SPATA24, USP5, COIL, INTS13, HACD2, ZDHHC14, EFCAB13, SIRAL1, S1PR1, ZNF48, LOC92249, CHSY3, VPS28, R3HDM1, LINS1, CLIC4,
ZBTB35, GCN1, TNK2, ABLIM3, DENND2C, SLC25A21, ANKDD1A, TRMT11, CATSPERE, MMP15, SPAG9, CHCHD5, MLLT10, LOC257396, OSCP1, DIRAS3, PSMC4, PRXL2B, SP2, TNIK, CYBC1, DNTTIP2, MIR3978, CLSTN3, STARD13,
EPG5, CCDC83, EHD3, NEURL4, LOC730102, LOC100499484, TTF1, ITGBL1, STIM1, TGFB1I1, CDHR1, DNAJA1, GMPPB, LINC00235, SHOC2, PDSS2, M6PR, TLR3, LINC00511, RAB33A, DNAJC28, DNAH10, RPP25, CDKN2B-AS1, ATP6V0A1,
MIR933, PEX11A, S100PBP, BCKDHB, SERHL2, SLC25A46, TLE1, TRAPPC13, SLC38A12, TMEM167A, TMPRSS11F, BTN3A1, LPP-AS2, CTU2, YJU2, TTC38, MCPH1, BROX, SPRY3, S100A9, ZNF573, CA11, MIR3646, TMEM60, KCTD13,
EDEM3, ANKRD53, HYDIN, PDLIM2, FMO5, FPGT-TNNI3K, FBXO10, MED28, LLPH, SLC7A6OS, GAA, GRIPAP1, ZNF566, ATP6AP2, PRDX5, ERCC6L2-AS1, PHKA1, ORC2, PPP1R21, ZNF286B, DNAH7, LOC253039, NUDT6, RNPC3, RELCH,
KCTD21, RBKS, NIPSNAP1, CCDC180, CSPG4, SPHK1, PYGO2, NCOA7, TDG, MCM10, ZNF789, MIR583, RAVER1, WDR55, POLR2F, BBS9, TTC8, SLC35E2B, DNAAF8, PAH, CARD16, PSMG1, RNGTT, MYPOP, PROX1,
TLE3, MCEE, LPAR1, CCDC3, USP2, ZNF704, ENDOV, ARL2-SNX15, NSL1, PPIL3, THAP8, TOMM40, TRAPPC4, CDIN1, AMOT, SLC9A7, TMSB15B, PAQR7, ABT1, AP5B1, UNK, DOCK8, ART5, RASA2, POLQ,
HDAC4, TOPBP1, INPP5A, AP5Z1, GABPB1-IT1, ARL6, TEFM, AP1S2, LOC100379224, SMARCA1, SYT1, ARL1, STAG3L2, TOP3A, NXF1, YIPF1, TRIM45, RBM34, PIGX, C1QTNF6, CDC14A, CDC20B, HEXIM2, UBA7, ABAT,
CEP78, MPV17L2, DIPK1A, ZNF74, ZNG1E, TRIP4, CLTCL1, CDC26, LOC100506994, TBCB, TMEM205, APOM, ARHGEF17, DDX59, HEATR6, ASB1, CPQ, ZNF793, LOC100507462, SGMS1, NECAB3, MRPS27, ASPHD1, ZHX2, PPWD1,
LSM7, SAMD4B, HES4, NAA40, HBP1, ABCG1, LCN2, CEP170, TAF6L, SLC12A9, SCNM1, NDUFA6, ZNF791, VAMP1, MYZAP, LOC646762, ELMO2, DAGLA, PIK3R2, TRMO, CPNE2, TMEM8B, AFG2A, MDK, RPA1,
CCDC169, LYAR, CITED1, KRIT1, ARMC6, LOC645431, DEAF1, COG8, SIDT2, ANXA11, TAF12, ATG10, CD200R1, ZFPL1, RMND5B, EID3, NSUN3, PWP1, LYSMD1, PHOSPHO2-KLHL23, GOLGA1, ZZZ3, WARS2, ZNF614, MIR3654,
METTL21A, DLL4, STX11, RARS2, DLX1, ABTB1, NPC2, VMA21, RASSF6, SUPT6H, DPY19L3, SNRPD3, SHPRH, ZNF488, H2AC25, TMEM127, TLDC2, FIBCD1, AUNIP, CHFR, TYRO3, CEP70, POLR3K, BRF1, TIMELESS,
RABL2A, CYP7B1, SHARPIN, CAMKMT, MIR4479, ALKBH4, MCCC2, TMEM68, TPGS1, DDX51, SANBR, MAN2C1, NIPSNAP3B, LOC100505549, RPUSD4, BRMS1L, FBN2, CKAP2, NEO1, XKR8, WNT10A, BST1, LOC440600, ZMIZ2, WDR73,
ZNF143, FAM168B, IP6K1, ACAD11, UBXN8, MSTO1, PUS7, URB1, ECI1, ZNF174, SLC18B1, MASTL, KCTD2, NDUFA9, LOC100132352, NEMP1, MYO9B, AGO2, ZFP3, ABTB2, TRAPPC2B, PLOD1, ZNF620, PMPCA, TUG1,
OVOL2, SH3KBP1, RPRD1B, LRRC40, RPL23AP7, GGT1, NME7, DEDD, CENPK, TMEM128, TMEM192, RPAP3, DNAJB4, MRPS24, AP4E1, PEX11G, FIGN, ANKRD22, SUGP2, MACO1, TMPRSS13, OXSM, ADAMTSL1, CCNJL, PLBD1,
NME6, ORC1, LOC386758, CAMK1, SNORD70, TBC1D9, POLRMT, TLE2, CASTOR3P, NPAT, DLEU2, LOC100132707, ZNF547, HEXA-AS1, STT3B, RWDD3, MAP3K13, NDUFA1, MORN2, LOC400891, BCAS3, ZNF815P, HNRNPA1L2, ZNF438, ISY1,
KLHL18, SULF1, PAPSS2, ASPSCR1, UQCR10, ZBTB8B, USP20, DUSP18, DHRS1, IFNLR1, CSTF2, SNX14, DELE1, KIF20A, PSMD5, IL10RB, ZNF528, REPS2, LRRC42, DNAI3, PATL1, ST7-AS1, HSPA12A, SCYL2, RTTN,
CUTC, KMT5C, ZBTB49, ALG11, ZNF546, HRH1, HNRNPUL2-BSCL2, KDELR3, ZNF18, MYH10, ASAP1, FBXO16, AREL1, HOXC10, SENP2, RNF113A, RAB11FIP3, CRYL1, NVL, GOT1, ZFHX2, MZT1, MTREX, ECT2L, PECR,
PAK6-AS1, HDAC1, ABCB7, JAZF1-AS1, LOC100505666, C3orf70, CEP72, MCOLN3, ZNF527, HAR1B, NDUFS3, THAP7-AS1, SNORD46, BCKDHA, CCZ1B, ZNF354C, RALGAPB, DYRK3, HACL1, SUPT3H, ERMARD, CSAD, PTPN23, CLASP1, DUOXA1,
PPP1R3F, CDCA5, MAD2L1, LOC441242, TXNDC17, AP1S3, MRPL55, FLJ35024, SKIC3, SUGT1, LRRIQ3, TMEM123, LOC100287765, FCF1, OTUD6B, ERVK13-1, PEX13, MGC16703, MMS19, ZXDA, ADAT2, NUP88, GPRC5C, GPR37, RGS20,
NUDT16, NDUFAF3, DAW1, PCSK4, GCOM1, MESP1, RCOR3, SNHG1, SPAST, ZBTB5, ARAF, SYNPO2, ADD1, ZNF182, LINC00313, CPED1, NMT1, DMAP1, ZNF397, MLXIPL, CCDC28A, TNRC6A, B3GNT9, BCO2, JRKL,
SLC6A11, H2AC15, AIMP2, MPP1, URB1-DT, LYPD5, ANO8, EEF1AKMT2, TNRC6B, ZNF432, TMEM267, MIRLET7I, CORO1B, ATG2B, MRPS11, ISOC2, IWS1, CDKL5, LYRM7, MTIF2, PEX12, H2BC6, NDUFAF8, C19orf73, FAM131A,
TMED4, GPATCH4, BDKRB1, PCDHGA7, SCARNA17, PHKB, SPATA33, CHCHD1, ZG16B, PUS7L, ZNF773, PES1, ZNF263, PTRH2, CDC23, MFN1, GTF3C1, VPS11, DACH2, MCM8, GATC, CREBBP, IL1R2, SETDB2, LOC100505681,
CORO1A, DEMA1, ZFP30, CYB561D1, PNO1, TONSL, HELZ, ZNF843, SMYD4, MYCBP, CCNQ, KIAA0319, HCG25, HDHD2, NDUFB11, KSR1, SPTSSB, FCHO2, WDFY3, TMEM255B, SYVN1, STIP1, MCRS1, PKN3, SPATA2,
LOC100505806, UVRAG, BPNT1, SEMA4B, ABL1, LOC100128071, TCF3, ANKRD16, LRRC27, PRPF4, COQ5, MSLNL, POLG2, VRK3, UPK3B, PPFIA1, WDR54, AVPI1, DDX60, ZDHHC5, PYCR1, MAP4K3, RPAP2, ADAM32, VSTM2L,
RRAGC, GUSBP1, MRM3, ESRP2, FIBIN, STAG3L4, SEC22C, LOC730101, DHRS3, P2RY2, MPST, ACAD8, PSRC1, LOC100507589, STPG2, LAMB2, NOD1, CENATAC, CHCHD4, LOC283299, CFAP77, ORMDL1, ADRA1B, STAT5B, TSNARE1,
MAU2, SPMIP4, LOC647323, AUTS2, MAGOHB, LARP1, DNAJC27-AS1, ZBBX, SIPA1L3, THEM6, TMA7, RNF166, LOC100130992, B3GALT2, GGT7, ATG9A, TMIGD1, SYNGAP1, ZNF70, GOLT1B, GYS1, NKRF, ZNF133, ALAD, PIGV,
PPM1J, DDX54, FCHSD1, ZNF775, SCML2, CLBA1, MIR4663, TRIM41, ZNF81, POLE4, APOL1, MRPL46, MITF, AHI1-DT, LOC731275, LRRC1, SNORA50C, LPAR2, ZBED5, POU2F3, SON, ZNF8, POU2F2, SARNP, KCTD5,
LOC100505894, PRICKLE2, C5orf22, VPS45, CCDC24, FGFR1OP2, AMZ2P1, PSMD13, DEF8, MIR4767, UGGT2, ABCD1, NAT9, KCND1, KLHL35, PCDHGC4, ZNF782, KIAA0753, SVEP1, PJA2, GRPEL1, ARMH4, GCSAM, GNPAT, KCNS1,
RAET1K, TP53INP2, HHIPL1, MOSPD2, RTKN2, CD68, FANCD2, LDAH, MRPS23, FBF1, LOC100507588, BRIX1, ELOB, CCDC15, ZNF582, MUTYH, IQCB1, RUSF1, AMN1, LOC100128822, MRPL2, SPNS1, MAB21L3, ARHGEF11, TSEN34,
DOK1, KCTD10, SLC25A12, LOC100286793, PYGO1, RHOJ, TMTC2, ZCCHC17, NUP188, PSMC5, LOC728613, ELP4, NOTCH1, NUDT21, EIF3G, PREPL, GLIPR1L2, MRPL39, AR, PAK1IP1, PIGA, TFB1M, SNORD12, C8orf33, RSAD1,
SH2D5, LOC100134713, POLB, COPB1, TMUB2, IFT56, BRD9, RABGGTA, PET100, VWA3B, PFKFB4, RBP1, BCAP31, FKRP, PDXDC2P, GTF2H2C, NDUFA13, RAD9A, BNC2, SNRNP25, PLCD3, IKBKG, ADPRM, SNORD58C, NLK,
FAM161B, BBS4, SLC2A13, LOC100129480, PCDHGA10, CIMIP5, DNAJC27, SYDE2, AGR2, CIAO1, PHOSPHO2, RNF139, TLR5, RPS2P32, GARIN5A, RELA, PLK3, TINF2, SLC46A1, ENO4, TIMM10B, BAHD1, SNORD82, H6PD, CLCN7,
LRRN4CL, FPGT, ANKRD29, DUSP10, THAP4, CTSH, SUPT4H1, GON7, CXXC5, ATP5PB, LPCAT4, SMG7-AS1, AHCTF1, UBE2R2, GALNT6, TMEM67, SERAC1, RPS6KB1, CCDC34, CLN8, UQCR11, DOCK6, NME4, C1QTNF2, ZNF571,
ARL5B, NSMCE2, SLC16A13, HACD1, PEX26, HSD17B11, PRELID2, PSMA5, LOC100130987, VEGFB, LOC375190, METTL13, ARRB1, SP140L, PHETA1, RPPH1, RNLS, HNRNPUL2, DNAJC24, ADAM12, SLC27A6, POLR3D, RAET1L, MTHFSD, DGKE,
SBF2, DZIP3, INPP5J, MIA, BRAP, SNORD49A, ZNF576, PCBD2, OGFOD1, PTRHD1, WDR45, DERL2, DNAH8, EFHC2, TCIRG1, LOC100505854, UBL5, GALNT5, POLDIP2, CETN3, SERP2, USE1, SMIM26, DGUOK, VIRMA,
VIT, CDK11A, GATD3, GTPBP4, C1GALT1C1, ZNF347, GLB1L2, ARHGAP42, USP46, NDUFA2, ASH2L, FKTN, LOC388630, CCDC124, ADPRH, ATOSA, PGM2L1, HDAC11, BPHL, LOC728024, PXYLP1, CLOCK, DGAT2, RPUSD1, TRAPPC2L,
METTL26, ZNF670, GNS, GPRASP3, SMIM20, CLPTM1L, MRPL9, ANXA9, DKK4, GMPPA, USP4, NPRL2, COMMD10, ZFAND3, SRM, IL36G, FAAP20, PPP2R3B, FTCDNL1, COL21A1, SLC35E1, NUCB2, TSSK3, ZDHHC23, DNAJC10,
CASK, FTSJ1, SPATA7, TRADD, NOL7, NUF2, LOC284385, CLP1, EFNB3, SELENOM, MIR4645, SCPEP1, CTNNBIP1, EFCAB10, SARS2, PACS1, NAGA, TSPAN10, CDC42BPB, SPA17, KIZ, TMEM143, ADA, LRRC8B, TTLL7,
SHC4, KPNA5, STARD9, EMBP1, UBR7, YRDC, ACVR2A, QPCTL, TINCR, DXO, MGC45800, GHR, ACOX1, RNF167, RNASET2, SMDT1, PRRG4, HSD17B7P2, P4HB, STX19, IFT122, RASSF8, GNMT, SUMO3, TMEM250,
HSDL2, BLM, FAM86C1P, LINC01588, KDF1, SMAGP, AKAP7, LOC641518, SH3BP5L, MED8, CEP57, MRPS7, CSGALNACT2, CAPS2, PLEKHH1, PHF24, ZNF709, SLC35A2, TRMT1L, PASK, POLR2J3, NPHP1, ARSA, ZGPAT, TRMT5
